Abnormal behavior
Homo sapiens, DisGeNET, curated associations

UMLS: C0233514
Class: Mental or Behavioral Dysfunction

Associated genes (16):
- NR4A2 (nuclear receptor subfamily 4 group A member 2): score 0.31; GENOMICS_ENGLAND; 1 papers
- TRPV4 (transient receptor potential cation channel subfamily V member 4): score 0.31; GENOMICS_ENGLAND; 1 papers
- BCORL1 (BCL6 corepressor like 1): score 0.31; GENOMICS_ENGLAND; 1 papers
- CDK8 (cyclin dependent kinase 8): score 0.30; GENOMICS_ENGLAND; 1 papers
- DHPS (deoxyhypusine synthase): score 0.30; GENOMICS_ENGLAND; 1 papers
- EIF3F (eukaryotic translation initiation factor 3 subunit F): score 0.30; GENOMICS_ENGLAND; 1 papers
- BRSK2 (BR serine/threonine kinase 2): score 0.30; GENOMICS_ENGLAND; 1 papers
- IQSEC1 (IQ motif and Sec7 domain ArfGEF 1): score 0.30; GENOMICS_ENGLAND; 1 papers
- DLL1 (delta like canonical Notch ligand 1): score 0.30; GENOMICS_ENGLAND; 1 papers
- METTL5 (methyltransferase 5, N6-adenosine): score 0.30; GENOMICS_ENGLAND; 1 papers
- KDM3B (lysine demethylase 3B): score 0.30; GENOMICS_ENGLAND; 1 papers
- PUS7 (pseudouridine synthase 7): score 0.30; GENOMICS_ENGLAND; 1 papers
- PRR12 (proline rich 12): score 0.30; GENOMICS_ENGLAND; 1 papers
- NTNG2 (netrin G2): score 0.30; GENOMICS_ENGLAND; 1 papers
- MED12L (mediator complex subunit 12L): score 0.30; GENOMICS_ENGLAND; 1 papers
- SCAMP5 (secretory carrier membrane protein 5): score 0.30; GENOMICS_ENGLAND; 1 papers
